rRNA methyltransferase activity
Escherichia coli K-12, Gene Ontology annotations

Catalysis of the transfer of a methyl group from S-adenosyl-L-methionine to a nucleoside residue in an rRNA molecule. The methyl group can be transfered to the nucleobase or to the ribose group of the nucleoside.

Identifier: GO:0008649
Parent terms: is a RNA methyltransferase activity; is a S-adenosylmethionine-dependent methyltransferase activity; is a catalytic activity, acting on a rRNA
Child terms with annotated genes: rRNA (adenine) methyltransferase activity (4); rRNA (cytosine) methyltransferase activity (6); rRNA (guanine) methyltransferase activity (8); rRNA (uridine) methyltransferase activity (4); rRNA (pseudouridine) methyltransferase activity (1)
Aspect: molecular function
Evidence codes: IEA electronic annotation

Genes annotated directly: enables, IEA (6):
- rlmI (23S rRNA m(5)C1962 methyltransferase)
- rlmJ (23S rRNA m(6)A2030 methyltransferase)
- rsmB (16S rRNA m(5)C967 methyltransferase)
- rsmC (16S rRNA m(2)G1207 methyltransferase)
- rsmF (16S rRNA m(5)C1407 methyltransferase)
- rsmG (16S rRNA m(7)G527 methyltransferase)

Further genes annotated to more specific terms (17):
- rlmA (23S rRNA m(1)G745 methyltransferase)
- rlmB (23S rRNA 2'-O-ribose G2251 methyltransferase)
- rlmC (23S rRNA m(5)U747 methyltransferase)
- rlmD (23S rRNA m(5)U1939 methyltransferase)
- rlmE (23S rRNA 2'-O-ribose U2552 methyltransferase)
- rlmF (23S rRNA m(6)A1618 methyltransferase)
- rlmG (23S rRNA m(2)G1835 methyltransferase)
- rlmH (23S rRNA m(3)psi1915 methyltransferase)
- rlmL (fused 23S rRNA m(2)G2445 methyltransferase and 23S rRNA m(7)G2069 methyltransferase)
- rlmM (23S rRNA 2'-O-ribose C2498 methyltransferase)
- rlmN (23S rRNA m(2)A2503 methyltransferase/tRNA m(2)A37 methyltransferase)
- rsmA (16S rRNA (A(1518)/A(1519))-N(6)-dimethyltransferase)
- rsmD (16S rRNA m(2)G966 methyltransferase)
- rsmE (16S rRNA m(3)U1498 methyltransferase)
- rsmH (16S rRNA m(4)C1402 methyltransferase)
- rsmI (16S rRNA 2'-O-ribose C1402 methyltransferase)
- rsmJ (16S rRNA m(2)G1516 methyltransferase)
